# RNA destabilization

Organism: Macaca mulatta
Source: Gene Ontology annotations
Aspect: biological process
Evidence codes: IEA electronic annotation

Any process that decreases the stability of an RNA molecule, making it more vulnerable to degradative processes.

Genes annotated directly (2):
- LIN28B (lin-28 homolog B): involved in, IEA
- ZC3H18 (zinc finger CCCH-type containing 18): involved in, IEA

Further genes annotated to more specific terms (66):
CNOT3, DCP2, MOV10, NANOS2, YTHDF1, PIWIL2, NANOS1, FTO, DHX36, ZC3H12D, YTHDF2, DIS3L2, ROCK1, TUT1, METTL16, PAN2, TARDBP, PUM2, TUT4, CNOT1, SAMD4B, NOCT, ZC3H12C, PNPT1, METTL14,
ZFP36L2, SAMD4A, CNOT7, PDE12, TRIM71, CPEB3, ZFP36, PUM1, PNLDC1, TUT7, ZFP36L1, NANOS3, ZC3H12A, ALKBH5, CNOT2, FXR1, GIGYF2, DCP1B, DCPS, PIWIL1, UPF1, RC3H1, NYNRIN, AGO2, PAN3,
CNOT6, DND1, DCP1A, PARN, YTHDF3, PATL1, ZC3H12B, GTSF1, CNOT8, PABPN1L, PATL2, RBM24, CNOT4, RC3H2, KHNYN, PLEKHN1

Identifier: GO:0050779
Parent terms: is a positive regulation of catabolic process; is a regulation of RNA stability; is a positive regulation of RNA metabolic process
Regulates: positively regulates RNA catabolic process
Child terms with annotated genes: mRNA destabilization (66)
